# GOBP_NEGATIVE_REGULATION_OF_PEPTIDYL_THREONINE_PHOSPHORYLATION

Organism: Homo sapiens
Source: MSigDB 2026.2.Hs, GO biological process

negative regulation of peptidyl-threonine phosphorylation

Members (5):
CADM4, DMTN, PARD3, SIRT2, TTC36

Exact source: GO:0010801
